thrombin-activated receptor signaling pathway
Mus musculus, miEAA, miRPathDB GO Biological process mature

microRNAs (2):
mmu-miR-186-5p mmu-miR-142a-5p
